Organism: Arabidopsis thaliana
Source: miEAA, miRBase Seed family mature

microRNAs (1):
ath-miR8169

microRNA set: UAGACAG
